mast cell granule
Canis lupus familiaris, Gene Ontology annotations

Coarse, bluish-black staining cytoplasmic granules, bounded by a plasma membrane and found in mast cells and basophils. Contents include histamine, heparin, chondroitin sulfates, chymase and tryptase.

Identifier: GO:0042629
Parent terms: is a lysosome
Aspect: cellular component
Evidence codes: IBA biological aspect of ancestor; IEA electronic annotation

Genes annotated directly (1):
- SRGN (serglycin): is active in, IBA | located in, IEA
